# negative regulation of protein localization to plasma membrane (GO:1903077)

Organism: Mus musculus
Source: miEAA, GO Annotations indirect mature

microRNAs (45):
- mmu-miR-124-3p
- mmu-miR-124-5p
- mmu-miR-129-1-3p
- mmu-miR-129-2-3p
- mmu-miR-130b-3p
- mmu-miR-148a-3p
- mmu-miR-148b-3p
- mmu-miR-152-3p
- mmu-miR-153-3p
- mmu-miR-15a-5p
- mmu-miR-181b-5p
- mmu-miR-1896
- mmu-miR-1927
- mmu-miR-1960
- mmu-miR-19b-3p
- mmu-miR-201-5p
- mmu-miR-26a-5p
- mmu-miR-27a-5p
- mmu-miR-297a-5p
- mmu-miR-29b-2-5p
- mmu-miR-301b-3p
- mmu-miR-3064-5p
- mmu-miR-3076-5p
- mmu-miR-3082-5p
- mmu-miR-3085-3p
- mmu-miR-326-5p
- mmu-miR-329-3p
- mmu-miR-340-5p
- mmu-miR-346-3p
- mmu-miR-362-3p
- mmu-miR-362-5p
- mmu-miR-411-5p
- mmu-miR-466i-3p
- mmu-miR-484
- mmu-miR-486a-3p
- mmu-miR-486b-3p
- mmu-miR-541-5p
- mmu-miR-5627-3p
- mmu-miR-574-5p
- mmu-miR-6953-5p
- mmu-miR-6954-5p
- mmu-miR-6996-5p
- mmu-miR-758-3p
- mmu-miR-7b-5p
- mmu-miR-880-5p
